Organism: Rattus norvegicus
Source: Gene Ontology annotations
Aspect: biological process
Evidence codes: IBA biological aspect of ancestor; IDA direct assay; IEA electronic annotation; ISO sequence orthology; ISS sequence or structural similarity

Genes annotated directly (12):
- Usp8 (ubiquitin specific peptidase 8): involved in, IBA; IEA; ISO
- Trim24 (tripartite motif-containing 24): involved in, IBA; IEA; ISO
- Ddi1 (DDI proteasomal shuttling factor 1): involved in, ISS; IBA; IEA; ISO
- Fam107a (family with sequence similarity 107, member A): involved in, ISS; ISO
- Usp19 (ubiquitin specific peptidase 19): involved in, IDA PMID:19015242; IBA; IEA
- Casp3 (caspase 3): involved in, IDA PMID:17553422; IEA; ISO
- Usp4 (ubiquitin specific peptidase 4): involved in, ISS; IBA; IEA; ISO
- Usp28 (ubiquitin specific peptidase 28): involved in, ISS; IBA; ISO
- Usp7 (ubiquitin specific peptidase 7): involved in, IDA PMID:16111684; IBA; IEA; ISO
- Septin8 (septin 8): involved in, ISS; ISO
- Usp36 (ubiquitin specific peptidase 36): involved in, IBA; IEA; ISO
- Hdac3 (histone deacetylase 3): involved in, ISS; ISO

Genes annotated directly: involved in, IBA (38):
- Usp1 (ubiquitin specific peptidase 1)
- Usp10 (ubiquitin specific peptidase 10)
- Usp11 (ubiquitin specific peptidase 11)
- Usp12 (ubiquitin specific peptidase 12)
- Usp12l1 (ubiquitin specific peptidase 12 like 1)
- Usp13 (ubiquitin specific peptidase 13)
- Usp15 (ubiquitin specific peptidase 15)
- Usp16 (ubiquitin specific peptidase 16)
- Usp17l8 (ubiquitin specific peptidase 17 like family member 8)
- Usp17la (ubiquitin specific peptidase 17-like A)
- Usp17la2 (ubiquitin specific peptidase 17-like a2)
- Usp17lh (ubiquitin specific peptidase 17 like H)
- Usp2 (ubiquitin specific peptidase 2)
- Usp20 (ubiquitin specific peptidase 20)
- Usp21 (ubiquitin specific peptidase 21)
- Usp22 (ubiquitin specific peptidase 22)
- Usp24 (ubiquitin specific peptidase 24)
- Usp25 (ubiquitin specific peptidase 25)
- Usp26 (ubiquitin specific peptidase 26)
- Usp27x (ubiquitin specific peptidase 27, X-linked)
- Usp29 (ubiquitin specific peptidase 29)
- Usp30 (ubiquitin specific peptidase 30)
- Usp31 (ubiquitin specific peptidase 31)
- Usp33 (ubiquitin specific peptidase 33)
- Usp34 (ubiquitin specific peptidase 34)
- Usp35 (ubiquitin specific peptidase 35)
- Usp38 (ubiquitin specific peptidase 38)
- Usp40 (ubiquitin specific peptidase 40)
- Usp42 (ubiquitin specific peptidase 42)
- Usp43 (ubiquitin specific peptidase 43)
- Usp45 (ubiquitin specific peptidase 45)
- Usp46 (ubiquitin specific peptidase 46)
- Usp48 (ubiquitin specific peptidase 48)
- Usp49 (ubiquitin specific peptidase 49)
- Usp5 (ubiquitin specific peptidase 5)
- Usp50 (ubiquitin specific peptidase 50)
- Usp51 (ubiquitin specific peptidase 51)
- Usp9x (ubiquitin specific peptidase 9, X-linked)

Genes annotated directly: involved in, ISO (32):
- Tomm7 (translocase of outer mitochondrial membrane 7)
- Apoa2 (apolipoprotein A2)
- Dad1 (defender against cell death 1)
- Lamp2 (lysosome associated membrane protein 2)
- Ywhaz (tyrosine 3-monooxygenase/tryptophan 5-monooxygenase activation protein, zeta)
- Siah3 (siah E3 ubiquitin protein ligase family member 3)
- Rnf128 (ring finger protein 128)
- Lss (lanosterol synthase)
- Xbp1 (X-box binding protein 1)
- Pten (phosphatase and tensin homolog)
- Cmtm6 (CKLF-like MARVEL transmembrane domain containing 6)
- Aptx (aprataxin)
- Cd81 (Cd81 molecule)
- Hdac8 (histone deacetylase 8)
- Gipc1 (GIPC PDZ domain containing family, member 1)
- Ubl4a (ubiquitin-like 4A)
- Bag6 (BAG cochaperone 6)
- Hspa8 (heat shock protein family A (Hsp70) member 8)
- Asph (aspartate-beta-hydroxylase)
- Hdac6 (histone deacetylase 6)
- Ddost (dolichyl-diphosphooligosaccharide--protein glycosyltransferase non-catalytic subunit)
- Adgrv1 (adhesion G protein-coupled receptor V1)
- Cdkn2a (cyclin-dependent kinase inhibitor 2A)
- Rgs19 (regulator of G-protein signaling 19)
- Get4 (guided entry of tail-anchored proteins factor 4)
- Sugt1 (SGT1 assembly cochaperone of MIS12 kinetochore complex)
- Dact1 (dishevelled-binding antagonist of beta-catenin 1)
- Pinx1 (PIN2/TERF1 interacting, telomerase inhibitor 1)
- Aurka (aurora kinase A)
- Sumo1 (small ubiquitin-like modifier 1)
- Pin1 (peptidylprolyl cis/trans isomerase, NIMA-interacting 1)
- Tmem25 (transmembrane protein 25)

Genes annotated directly: involved in, IEA; ISO (24):
- B4galt5 (beta-1,4-galactosyltransferase 5)
- Ccar2 (cell cycle and apoptosis regulator 2)
- Cdkn2aip (CDKN2A interacting protein)
- Ctsa (cathepsin A)
- Ddi2 (DDI proteasomal shuttling factor 2)
- Ddrgk1 (DDRGK domain containing 1)
- Dsg3 (desmoglein 3)
- Fbxo4 (F-box protein 4)
- Fbxo7 (F-box protein 7)
- Gga3 (golgi associated, gamma adaptin ear containing, ARF binding protein 3)
- Gnl3l (G protein nucleolar 3 like)
- Insc (INSC, spindle orientation adaptor protein)
- Lrrk2 (leucine-rich repeat kinase 2)
- Mosmo (modulator of smoothened)
- Mul1 (mitochondrial E3 ubiquitin protein ligase 1)
- Nedd4l (NEDD4 like E3 ubiquitin protein ligase)
- Prkn (parkin RBR E3 ubiquitin protein ligase)
- Pycard (PYD and CARD domain containing)
- Srebf1 (sterol regulatory element binding transcription factor 1)
- Stub1 (STIP1 homology and U-box containing protein 1)
- Tardbp (TAR DNA binding protein)
- Tbx3 (T-box transcription factor 3)
- Tert (telomerase reverse transcriptase)
- Vps35 (VPS35 retromer complex component)

Genes annotated directly: acts upstream of or within, ISO (17):
- Asgr2 (asialoglycoprotein receptor 2)
- Bcl2 (BCL2, apoptosis regulator)
- Cenpe (centromere protein E)
- Kat2a (lysine acetyltransferase 2A)
- Lmna (lamin A/C)
- Lyset (lysosomal enzyme trafficking factor)
- Ndc80 (NDC80 kinetochore complex component)
- Negr1 (neuronal growth regulator 1)
- Nf2 (NF2, moesin-ezrin-radixin like (MERLIN) tumor suppressor)
- Nlrp5 (NLR family, pyrin domain containing 5)
- Npm1 (nucleophosmin 1)
- Otud5 (OTU deubiquitinase 5)
- Qrsl1 (glutaminyl-tRNA amidotransferase subunit QRSL1)
- Rnf149 (ring finger protein 149)
- Tada2a (transcriptional adaptor 2A)
- Tada3 (transcriptional adaptor 3)
- Ubr5 (ubiquitin protein ligase E3 component n-recognin 5)

Shown not to apply (3):
- Tpr (translocated promoter region, nuclear basket protein): involved in, ISS; ISO
- Trim6 (tripartite motif containing 6): involved in, ISO
- Khdrbs1 (KH RNA binding domain containing, signal transduction associated 1): involved in, ISO

Further genes annotated to more specific terms (246):
A1cf, Aak1, Abtb3, Afm, Ahsp, Akt1, Akt2, Ank2, Apoa1, Atm, Atp1b1, Atp1b2, Atp1b3, Bag1, Bag2, Bag3, Bag5, Bbof1, Bmp2, Brinp1, C1h10orf90, Calr, Camlg, Capn3, Cbl,
Cblb, Cblc, Cbx4, Ccdc88c, Ccnh, Ccser1, Cct2, Cct3, Cct4, Cct5, Cct6a, Cct7, Cct8, Cd74, Cd83, Cdc37, Cdc37l1, Cdc73, Cdk7, Cep63, Cfp, Chek2, Chfr, Chp1, Clec16a,
Clu, Coa8, Cog3, Cog7, Commd1, Creb1, Crebl2, Crtap, Cryaa, Cryab, Csn3, Csnk2a1, Ctnnd1, Ctsh, Cuedc2, Cul3, D2hgdh, Dazap2, Dbr1, Dcaf11, Derl1, Dnaja3, Dsc3, Dsg1, Dsp,
Dvl1, Dvl3, Efna1, Egln3, Ehmt1, Ep300, Epha4, Fbxl3, Fbxw7, Flna, Flot2, Frey1, Gapdh, Gba3, Get1, Glmp, Gnaq, Gpihbp1, Gps1, Grn, Gsn, Gtpbp4, H1f5, Hapstr2, Hcfc1,
Herc2, Hip1, Hip1r, Hps4, Hsp90aa1, Hsp90ab1, Hspa1a, Hspa1b, Hspb1, Hspd1, Htt, Hypk, Iapp, Id1, Ifi30, Ift80, Igf1, Ip6k2, Irgm, Isoc2a, Kcnu1, Kdf1, Kdm8, Klf1, Lamp1,
Mapk8ip3, Marchf7, Mcm8, Mdm2, Mdm4, Mfsd1, Mfsd8, Mir101-2, Mir101a, Morc3, Msx1, Mt3, Mtmr1, Mtmr9, Mylip, Naa30, Nckap1, Ncln, Ncor1, Ncor2, Nlk, Nop53, Nr1d1, Otud3, P3h1,
Pak4, Paqr4, Park7, Pdcd10, Pdcl3, Per3, Pex19, Pex2, Pex6, Pfn1, Pfn2, Phb1, Phb2, Pik3r1, Pim1, Pim2, Pink1, Plpp3, Pml, Ppib, Ppp1ca, Ppp1r10, Prkdc, Prkra, Prnp,
Ptges3, Pyurf, Rab21, Rabl3, Rad23a, Rassf1, Rassf2, Rnf139, Rnf5, Rpl23, Rtn4, Sav1, Saxo1, Saxol1, Sec16a, Senp2, Serf1, Serf2, Siah1, Sirt1, Sirt6, Smad3, Smad7, Smo, Snca,
Sox17, Sox4, Sppl2c, Src, Stk3, Stk4, Stx12, Stxbp1, Stxbp4, Swsap1, Syvn1, Taf1, Taf9, Taf9b, Tbl1x, Tbrg1, Tcf3, Tcp1, Telo2, Tesc, Tmc6, Tmc8, Tmem88, Tnip2, Tp53,
Trex1, Trim21, Trim37, Trim39, Trim44, Tsc1, Tspan1, Tti1, Tuba1a, Tyrobp, Ube2b, Ubr4, Ufl1, Utp25, Wdr81, Wfs1, Wiz, Wnt10b, Zbed3, Zfp207, Zswim7

GO term: regulation of protein stability
Any process that affects the structure and integrity of a protein, altering the likelihood of its degradation or aggregation.
Identifier: GO:0031647
Parent terms: is a regulation of biological quality
Child terms with annotated genes: protein destabilization (52); protein stabilization (226)
